KCNIP3 (potassium voltage-gated channel interacting protein 3)
Homo sapiens, ChEA3 tissue library, muscle

Content: genes co-expressed with the factor in samples of this tissue

Co-expressed genes (300):
NUMBL, CD81, FGFR1, SSH3, MAN2B1, PIP5K1C, TFE3, MRGPRF, MGAT1, TIMP2, IDUA, CAMK2N1, ZDHHC1, CDIPT, TNFRSF1A, LRRN4CL, GPR137, RARG, MMP2, PPP1R12C, PLEKHO2, ADM, MAPK3, HPS1, CLIP3,
GNL1, GRINA, SGSH, SLC10A3, RECK, TMEM115, RAB3IL1, MXRA8, RIN3, GRN, LTBR, MFAP4, NPR2, SLC45A1, PIK3R2, NR2F1, PEPD, SCAMP4, TPP1, CYB5R3, MAPK7, RPS6KA2, NBL1, GPNMB, IGFBP4,
LRP10, TRAF7, SLC39A13, PCOLCE, IKBKG, PODN, MDGA1, LTBP4, NKX6-1, ADAM33, EVA1B, EFEMP2, FOXF2, SDF4, OSR2, GPR108, MED29, NADK, FCGRT, NAGLU, NTN1, CRTAP, EHD2, C1R, ZDHHC8,
PIANP, SERPING1, GNPTG, EMILIN1, EML3, SMPD1, CTSA, CALHM2, SPG21, C1S, ABHD14B, ZYX, ZFP36L2, JOSD2, RBCK1, STX10, MGAT4B, MYO1D, ANKRD53, KDSR, CDC42EP4, TWIST2, JDP2, ST6GALNAC6, RHBDF1,
TRIP6, HMOX1, PCDHGC3, ARSA, HEBP1, GDF10, QSOX1, VAT1, HDAC7, RNH1, ELANE, PTMS, OTUD5, ROM1, FMOD, CBLN3, NLGN2, TCF21, GAA, NFATC4, RAB13, CLCN7, IL12A, PIGT, CTSK,
FKBP8, FAM174C, PLA2G1B, MUC1, PPM1M, ETHE1, HGSNAT, SNX33, SLC67A1-AS, NAALADL1, CLIC6, MTX1, STAT6, FBLN5, PLBD2, SLC75A1, EPHB6, LLNLR-271C9.1, SORBS3, VSIR, MOSPD3, PRSS12, SHISA5, SLC35B2, TRMT61A,
GBA1, G6PD, TMEM79, TSPAN4, TRADD, ABR, CDC25B, GRK5, SPON2, MAN2B2, MXD4, KCND1, METRNL, FAM167B, CLDN23, SOCS1, RPL28, RP5-1024G6.9, GAS2L1, KANK2, HS1BP3, PALM, MMP17, FTH1, COL6A2,
LGALS3, CYBRD1, LAYN, CTSO, NPM2, TBC1D2B, CORO1B, PGLS, YIPF3, ABHD15, GPR137B, PLPP3, NUCB1, PSAP, SLC29A3, C1QTNF5, SLC39A1, WIPI2, PI4K2A, RAB11FIP5, LAMP1, RSPO1, ABC13-48559800H2.1, TMEM198B, BAX,
AP5Z1, BMP4, HR, CAPN5, PCGF2, TMEM119, CHST14, PGM5P4, RAB5C, DAP, SHKBP1, WIZ, BCL2L2, PRRX2, TNFSF12, CYGB, ZFYVE21, CNP, ADISSP, ABL1, MARVELD1, ATN1, PRRT1, CCDC85B, CNOT12,
SOD3, GLMP, PCDHGA12, C6orf89, SYDE1, FAM20C, NFE2L2, NAB2, CDC42EP2, CERCAM, F2RL2, OSBPL5, RP11-18O15.1, OR7E102P, FBLN2, AC234582.1, APC2, MROH6, RRAS, ATP8B2, RNF24, RELA, TEX261, FAM86GP, SNAPC2,
WASHC2A, SCPEP1, VASN, TMEM256-PLSCR3, GJC2, OLFML1, FGF17, CFAP184, BTBD2, CACNB3, NCAM2, CSF1, CD151, GNA12, CRTC2, TWSG1, MICALL2, GJD3, CEMP1, ITPKC, CRTC1, MED15, PLPPR2, CD248, VPS9D1,
RING1, AK8, SNX9, ADGRA2, RARRES1, TBC1D9B, FAM180A, C14orf132, PLD2, PHETA2, RHOG, CHMP1A, CLSTN1, RTL8C, TMEM240, WFS1, SRRM3, AEBP1, SLC1A5, SLC35C1, IP6K1, TRIM26, TSGA10IP, CYBC1, AC018755.16
